Phenotype: multi-headed sperm
Species: Mus musculus
Database: Mouse Genome Informatics, Mammalian Phenotype annotations of single-gene genotypes
Description: presence of more than one heads per sperm cell
Identifier: MP:0031408
Synonyms: multiheaded sperm; multiple sperm heads; polycephalic sperm; supernumerary sperm heads
Parent terms: is a abnormal sperm head morphology

Genes whose perturbation gives this phenotype (4):
- Gmcl1 (germ cell-less, spermatogenesis associated 1): Gmcl1<tm1Nkn>/Gmcl1<tm1Nkn> PMID:12556490; Gmcl1<Gt(OST6847)Lex>/Gmcl1<Gt(OST6847)Lex> PMID:12556490
- Prss50 (serine protease 50): Prss50<em1Cajj>/Prss50<em1Cajj> PMID:33913480
- Spem2 (SPEM family member 2): Spem2<em1Smoc>/Spem2<em1Smoc> PMID:38421455
- Pithd1 (PITH (C-terminal proteasome-interacting domain of thioredoxin-like) domain containing 1): Pithd1<tm1Ohi>/Pithd1<tm1Ohi> PMID:31915251; Pithd1<em1Osb>/Pithd1<em1Osb> PMID:31915251
